Organism: Macaca mulatta
Source: Gene Ontology annotations
Aspect: cellular component
Evidence codes: IBA biological aspect of ancestor; IEA electronic annotation

Genes annotated directly (1):
- SNRPA1 (small nuclear ribonucleoprotein polypeptide A'): part of, IEA; IBA

Genes annotated directly: part of, IBA (14):
- A0A5F7ZYR7
- A0A5F8ABQ2
- F7HQG4
- HTATSF1 (HIV-1 Tat specific factor 1)
- RBMX2 (RNA binding motif protein X-linked 2)
- SF3B2 (splicing factor 3b subunit 2)
- SF3B3 (splicing factor 3b subunit 3)
- SF3B4 (splicing factor 3b subunit 4)
- SNRPB (small nuclear ribonucleoprotein polypeptides B and B1)
- SNRPD1 (small nuclear ribonucleoprotein D1 polypeptide)
- SNRPD2 (small nuclear ribonucleoprotein D2 polypeptide)
- SNRPD3 (small nuclear ribonucleoprotein D3 polypeptide)
- SNRPG (small nuclear ribonucleoprotein polypeptide G)
- SNRPN (small nuclear ribonucleoprotein polypeptide N)

Genes annotated directly: part of, IBA; IEA (4):
SF3A2, SF3A1, PHF5A, SNRPE

Genes annotated directly: part of, IEA (5):
- U2SURP
- SF3A3 (splicing factor 3a subunit 3)
- SNRPB2 (small nuclear ribonucleoprotein polypeptide B2)
- SF3B1 (splicing factor 3b subunit 1)
- SF3B5 (splicing factor 3b subunit 5)

GO term: U2 snRNP
A ribonucleoprotein complex that contains small nuclear RNA U2, a heptameric ring of Sm proteins, as well as several proteins that are unique to the U2 snRNP, most of which remain associated with the U2 snRNA both while the U2 snRNP is free or assembled into a series of spliceosomal complexes.
Identifier: GO:0005686
Synonyms: snRNP U2
Parent terms: is a spliceosomal snRNP complex
